# Myg1

Organism: Mus musculus
Source: miEAA, NPInter mature

microRNAs (6):
- mmu-miR-1192
- mmu-miR-142a-3p
- mmu-miR-199a-5p
- mmu-miR-199b-5p
- mmu-miR-495-3p
- mmu-miR-6240
